Organism: Mus musculus
Source: miEAA, GO Annotations indirect mature

microRNAs (8):
mmu-miR-34a-3p, mmu-miR-146a-3p, mmu-miR-34a-5p, mmu-miR-146a-5p, mmu-miR-139-5p, mmu-miR-34c-5p, mmu-miR-380-3p, mmu-miR-146b-5p

microRNA set: retinal cone cell differentiation (GO:0042670)
